resistance to chemicals: decreased (potassium cyanide)
Candida albicans SC5314, Candida Genome Database phenotype annotations

Parent terms: is a resistance to chemicals: decreased

Genes whose perturbation gives this phenotype (2):
- HOG1 (mitogen-activated protein kinase): null, homozygous diploid, classical genetics PMID:19202089
- TOR1 (phosphatidylinositol kinase-related protein kinase): reduction of function, heterozygous diploid, classical genetics, repressing conditions (+doxycycline) PMID:35687592
